Organism: Danio rerio
Source: FishEnrichr library WikiPathways 2018
Set type: genes taking part in a curated pathway

Genes (17):
- pecr (peroxisomal trans-2-enoyl-CoA reductase)
- echs1 (enoyl-CoA hydratase, short chain 1)
- acss2 (acyl-CoA synthetase short chain family member 2)
- echdc2 (enoyl-CoA hydratase domain containing 2)
- ech1 (enoyl CoA hydratase 1, peroxisomal)
- mecr (mitochondrial trans-2-enoyl-CoA reductase)
- acacb (acetyl-CoA carboxylase beta)
- acsl5 (acyl-CoA synthetase long chain family member 5)
- decr1 (2,4-dienoyl-CoA reductase 1)
- acaa2 (acetyl-CoA acyltransferase 2)
- acaca (acetyl-CoA carboxylase alpha)
- aclya (ATP citrate lyase a)
- acsl1a (acyl-CoA synthetase long chain family member 1a)
- scdb (stearoyl-CoA desaturase b)
- hadh (hydroxyacyl-CoA dehydrogenase)
- pcxb (pyruvate carboxylase b)
- acsl3b (acyl-CoA synthetase long chain family member 3b)

Gene list: Fatty Acid Biosynthesis WP1352
